Set: MP_INFERTILITY
Species: Mus musculus
Database: MSigDB 2026.2.Mm, Mammalian Phenotype Ontology
Description: physiological inability to produce live offspring
Exact source: MP:0001924

Members (1169):
Ranbp9, Padi6, Mlxipl, Cfap57, Hsf2bp, Rbm46, Usp19, Mns1, Ovch2, Tle4, Fam91a1, Sycp3, Por, Arhgdia, Sun3, Ccnb1ip1, Tyrp1, Mbd1, Dact1, Rnf114, Ttll9, Nanos2, Spem1, Fndc3a, Zbtb16,
Ntf5, Bsg, Bbof1, Ccna1, Adad1, Jund, Dnah3, Tnp1, Pick1, Tmc5, Igf1, H1f7, Pdp1, Amhr2, Galntl5, Nudcd3, Ezh1, Dnah2, Riok3, Ing2, Tacr3, Terb2, Cdc20, Adam1a, Pou1f1,
Il11ra1, Duox2, Rbm5, Tysnd1, Armc2, Clgn, Ccdc87, Abcg5, Nos1, Derl2, Adra1b, Epha1, Creld2, Calr3, Pfkfb4, Dgka, Kbtbd2, Agfg1, Spmap2, Dynlrb2, Actl6b, Kdm1b, Arid1b, Enkur, Prss37,
Gnao1, Smcp, Frey1, Lmtk2, Ivl, Scarb1, Dmc1, Tcf3, Adgrd1, Cyp19a1, Tex14, Cyp11b1, Psmc3ip, Ranbp1, Ube2b, Septin4, Patz1, Kif18a, Wwc2, Clpp, Mcm9, Spata22, Kcng4, Piwil2, Nbn,
Hsd17b4, Ccdc181, Cib4, Prss50, Ywhae, Thumpd1, Spem2, Plcb1, Utp14b, Rfx8, Eya4, Brwd1, Msh5, Bmp8b, Tex101, Tpgs2, Stam, Cfap53, Asz1, Nanos3, Dcst1, Prss59, Bcl2l1, Dync1li2, Adamts15,
Fsip1, Ak7, Uhrf2, Ccdc146, Mlh3, Sry, Cfap65, Ercc1, Ptpn6, Cks2, Tdrd7, Oaz3, Lnpk, Tcte1, Msh4, 1700102P08Rik, Aktip, Hsf5, Sox30, Bbs7, Tmprss6, Enpp1, Eif4e1b, Rtp1, Dlgap5,
Ambp, Tpgs1, Tmem232, Prm1, Dnah10, Zfp384, Gm38999, Sox14, Pcna, P2rx1, Dlec1, Pld6, Kmt2e, Lkaaear1, Clcn2, Bdnf, Guf1, Hsp90aa1, Mmrn1, Postn, Tyr, Stoml2, Pdcl2, Tdrkh, Antxr1,
Rimbp3, Tssk6, Ppp1r13l, Teddm1a, Pmis2, Bard1, Fancg, Mitf, Ubl7, Dpcd, Tbc1d8, Ccin, Naa11, Kitl, Abca1, Pdilt, Cnbd2, Cep295, Atp10a, Rnf8, Lsr, Nexmif, Dnaaf5, Fgf23, Tpst2,
Pex7, Nr0b1, Glra1, Ache, Gsk3a, Mael, Trappc9, Meig1, Pnldc1, Kdm3a, Ct55, Cfap45, Cebpb, Lgr4, Fancl, Mgat2, Meioc, Lrrc56, Foxi1, Iqub, Zc3hc1, Zp2, Kctd19, Insl3, Cdk4,
Fshr, Pax8, Efr3b, Fancm, Zfp143, Slc4a2, Foxl2, Ros1, Prl, Odf4, Ccnyl1, Evx2, Pacrg, Cep68, Tmem217, Dcaf15, Pomk, Ppm1d, Cacna1a, Ccdc188, Dnai4, Foxn1, Tsga10, Fanci, Tmem203,
Col4a1, Pabpn1l, Zfp36l2, Ube2s, Hoxd13, Gdf9, Spast, Tle6, Pafah1b1, Ptprj, Pi4k2a, Tex12, Acvr2a, Tmem248, Stmn2, Cadm1, Ash1l, Sting1, Spag6l, Tshb, Gfus, Trip13, Dnmt1, Inha, Esr2,
Spata20, Hmox1, Odf2, Lhx3, Pcyt1b, Hr, Mad2l2, Map7, Herc1, Ccdc62, Cfap47, Myo7a, Golga3, Dnmt3l, Ptdss2, Slc9a1, Hip1, Tmem249, Tarbp2, Vrk1, Sun5, Cep19, Ret, Notch3, Dzip1,
Ppp1cc, Neil1, Mov10l1, Poc1b, Spata16, Spata6, Klhl10, Fetub, Dcun1d1, Cpeb1, Atf7ip2, Insl6, Rps6ka3, Zar1, Gykl1, Hjv, Aff1, Upf3a, Tekt2, Wdr62, Ssh2, Snai2, Prkaca, Spaca1, Prkar1a,
Slc19a2, Kit, Ddx4, Tmem225, Izumo1, Lrig3, Foxj1, Pspc1, Maz, Stk36, Iqch, Fbxo22, Prnd, Fmn1, Vegfa, Katnal2, Wdr11, Cftr, Hoatz, Hnf1a, Tg, Ccdc159, Atxn7, Tsga8, Nxf2,
Sccpdh, Tex50, Egr4, Pramel13, Fbxo7, Helq, Prlr, Mroh9, Hcn2, Spag17, Bicral, Akap3, Dync1h1, Nfia, Nobox, Il3, Ube2j1, Cntd1, Hsf1, Armc3, Cfap54, Unc5c, Mcidas, Antxr2, Rsph6a,
Mecp2, Epb41l2, Atp9a, Dnd1, Dpy19l1, Bub1b, Arl2bp, Lrrc23, Cbx3, Tnp2, Dmrt1, Catsperz, Lepr, Ccnb3, Aimp1, Abcg8, 4930447C04Rik, Gnl1, Atf4, Exo1, Swsap1, Prdm9, Sirt6, Zrsr2, Ss18l1,
Zpbp, Akap9, Fndc9, Syce1, Akap4, Pafah1b2, Setd6, Syt2, Morc2b, Mcmdc2, Etv5, Sms, Gsx1, L2hgdh, Septin12, Serpina5, Gt(ROSA)26Sor, Fancc, Piwil1, Ntf3, Rspo1, Bud31, Tex38, Pla2g6, Cep131,
Lats1, Gabrb1, Lipe, Golga2, Zp3, Hmga1, Prl4a1, Hoxa10, Mta2, Map2, Nutm1, Gpat2, Vdac3, Ccdc191, Spatc1l, Zcchc8, Aire, Sptbn4, Tmem60, Fancd2, Ptpn14, Iqcn, Slc45a2, Catsper3, Hspa4,
Lhcgr, Arnt, Bmpr1b, Fgg, Efemp1, Cdk16, Ggnbp2, Dazap1, Atp7a, Cnot7, Pfdn5, Dnai7, Gamt, Prr19, Irgc, Mark2, Lhfpl2, Paip1, Cimap3, Tmem95, Odad2, Cyrib, Mkrn2, Cbs, Smtn,
Syce2, Ybx3, Ldhc, Arid5b, Apaf1, Cfap43, Tent5a, Zfp148, Cfap70, Brdt, Spta1, Gga1, Crem, Cfap91, Fam170a, Rnf216, Nek7, Ythdf2, Dnah1, Ptch1, Frmd5, Xkr8, Evc, Igsf11, Nup210l,
H2bl1, Iqcc, Tex15, Cfap44, Acrbp, Rpl10l, Khdrbs1, Fgfr3, Cox7b2, Zscan21, Cacnb4, Ppargc1a, Tgfb1, Foxo4, Cep41, Mapk8ip2, Fam227b, Wsb2, Odf1, Cldn11, Cfap58, Krt8, Sox8, Lif, Sod1,
Grid2, Ercc2, Pcm1, Gk2, Ppp4r1, Smc1b, Rec8, Tbpl1, Stk11, Scaper, H2al2a, Xdh, Ak9, Rnf41, Cul4a, Tubb4b, Mfsd14a, Tbccd1, Eya1, Rxrb, Cpa2, Ccdc28a, Gas2l1, Tent5b, Kash5,
Tdrd5, Morc1, Hormad2, Stx2, Tssk3, Immp2l, Ubb, Gatm, Traf3ip2, Trp73, Lypd4, Dynlt2a1, Tmem209, Topors, Sohlh1, Ghr, Nemp1, Actl7b, Mpz, Zcwpw1, Sbf1, Vgf, Prm2, Qki, Fads2,
Ddx19b, Cdk5rap2, Vdr, Gja1, Fbxo43, Il2rb, Plekha1, Elavl2, Sycp2, Tdrd12, Pgap6, Terc, Dynlt2b, Sohlh2, Ptp4a2, Kpna2, Fam149b, Arl6, Ift74, Ccer1, Mdc1, Smarca2, Mcm8, Nectin3, S1pr3,
Vps13a, Gkn1, Mlh1, Nhlh2, Brca1, Vsx2, Ercc6l, Slc9a8, Rad23b, Zdhhc19, Jag2, Inhba, Hoxa13, Lmx1a, Eda, Spo11, Cacng2, Adamts2, Cntrob, Rad50, Ddr2, Cdc23, Chdh, Tasp1, Celf1,
Rtp2, Cpsf6, Plcd4, Ebf2, Ccdc183, Tbc1d20, Katnb1, Bbox1, Cabcoco1, Dguok, Fsip2, Agbl5, Efnb2, Gcgr, Runx1t1, Ncoa5, Plin2, D930020B18Rik, Dhcr24, Hspbp1, Ccnd2, Nphp4, Npepps, Tmf1, Rimklb,
Atm, Pgr, Gadd45g, Arv1, Pkd1, Nlrp14, Spef2, Nsun2, Pithd1, Tulp2, Kcnn2, Cga, Il18rap, Paip2, Tmprss12, Aaas, Adcy10, Dnah8, Cep78, Klf3, Meikin, Dnaaf6rt, Tssk2, Abhd16a, Resf1,
Abhd10, Cplx1, Hipk4, Kcnj6, Dnaja2, Nr5a1, Spa17, Hoxd11, Hsdl2, Sharpin, Zglp1, Cdc34, Pfn4, L1cam, Cyp27b1, Pramel12, Bbs1, Adamtsl2, Dnmt3c, Nlrp5, Eno4, Bbip1, Lrrcc1, Cpa6, Zfp296,
Dnah17, Pms2, Il11, Akr1a1, B4galnt1, Bbs2, Hbs1l, Redic1, Lca5l, Nadsyn1, Entpd5, Tdrd1, Hmga2, Arhgef15, Dppa3, Tent5c, Setx, Syce3, Brme1, Trappc2l, Ube2j2, Ap3d1, Tcfl5, Btbd18, Mkks,
Igf2r, Primpol, Bmal1, Afp, Tdrd9, Bag5, Sp4, Kif6, Phf7, Ube2g1, Pank2, Rhobtb2, Ttll1, Cacna2d2, Etv4, Ccne2, Porcn, Gdf7, Qrich2, Cdc14a, Hook1, Catsperd, Ankrd31, Mettl13, Cops7a,
Parp6, Ubn2, Prkcq, Pou2af3, Gtsf1, Slc35g3, Nkapl, Tmc7, Neurl1a, Scml2, Kiss1r, Six5, Dhh, Bicc1, Crtc1, Bbs5, Kcnu1, Ar, Kdm3b, Mapk6, Efna5, Spag4, Adad2, D1Pas1, Ppp3cc,
Bmi1, Slc12a2, Spidr, Drc1, Ift56, Bnc1, Pomgnt1, Insl5, Lhb, Ip6k1, Rec114, Figla, Hydin, Stap1, Orai1, Gapdhs, Prdm14, Tmco1, Elovl2, Ube2a, Taf4b, Eif2s3y, Ythdc2, Pabpc1l, Mlx,
Ttc21a, Rad51c, Elk1, Ocln, Agtpbp1, Ppp3r2, Tent5d, Ccdc40, Ccdc42, Ptx3, Rfx2, Fkbp6, Rplp1, Lfng, Nphp1, Wt1, Olfm1, Baz1a, Catsper1, Psma8, Nectin2, Hsfy2, Cby1, Lrrc8a, Rorb,
Nutm2, Oca2, Gng13, Cdk2, Lbr, Sdccag8, Lrrc71, Ccdc34, Bzw1, Man2a2, Nek1, Agpat1, Slc9a3, Morn2, Mmaa, Lhx9, Esr1, Lsm14b, Ttpa, En1, Mir9-3, Katnal1, Adgb, Zswim7, Tdrd6,
Bend2, Lrguk, Rsph1, Papolb, Lrp8, Csnk2a2, 1700028K03Rik, Ly6k, Slc9c1, Npc1, Tesmin, Pgap1, Dip2c, Cep70, Tex46, Iqcg, Rbpms2, Cfap52, Mybl1, Cfap69, Foxp3, Dnhd1, Prnp, Tbc1d21, Ccdc38,
Vps13b, Dsg3, Kif9, Slc26a8, Foxo3, Izumo1r, Brca2, Gh, Ccnt2, Dmd, Tnrc6b, Taldo1, Dnai3, Cbfa2t2, Hormad1, Gmnc, Catip, Gusb, C2cd6, Jkamp, Agps, Bscl2, Ccdc157, Large1, Defb20,
Nrip1, Marchf6, Arrdc5, Akap12, Rnf212, Hectd3, Ptger2, Parp12, Kif19a, Snap25, Cd9, Rbmxl2, Sik3, Cep126, Kdm5b, Ggnbp1, Brd7, Dusp7, Cib1, Styx, Atp1a4, Safb, Stag3, Cnpy4, Anapc7,
Pgm3, Spdya, Tafazzin, Btg4, Pmfbp1, Mtcl1, Adam5, Far1, Mos, Slc12a6, Ubr2, Ptgs2, Fus, Sptb, Kpna6, Psen1, Fam50b, Pla2g2c, Garin3, Adipor2, Chd5, Cntln, Gas2l2, Celsr1, Ggt1,
H3f3b, Sycp1, Xrcc5, Herc2, Pah, Ewsr1, Hfm1, Hspa2, Lrrc46, Reep6, Dazl, Camsap3, Bcl2l2, Parp11, Usp42, Clcn1, Elovl5, Agpat3, Vangl2, Trim42, Gnpat, Terb1, Septin10, Cstf2t, Rara,
Tnfaip6, Henmt1, Ntmt1, Gnrhr, Gnrh1, Smpd4, Sgo2a, Spaca6, Catsper4, Styxl1, Slc30a7, Aff4, Usp1, Dab1, Spink2, Metap1, Ssmem1, Emc10, Il6st, Cetn1, Pth2, Hoxa11, Axdnd1, Hk1, AU040320,
H3f4, Atp2b2, M1ap, Cdkn2a, Tsks, Ccdc136, Wfdc15a, Ndc1, Fbxo24, Rxfp2, Dcst2, Galnt3, Tex19.1, Sox3, Lep, Pgk2, Fzd4, Gopc, Marf1, Armc12, Fshb, Cfap157, Dpy19l2, Atp13a3, Tsc22d3,
Llcfc1, Garin1b, Ncoa6, Nxph1, Cdkn1c, Fbxo47, Nell2, Cdkn1b, Zeb1, Jade1, Ank1, Grm1, Tmem81, Cep128, Stk33, Gal3st1, Vps54, Pkd1l2, Zmym3, Faf1, Inpp5b, C1ql2, 4930590J08Rik, Ybx2, Ccdc178,
Dnali1, Sirt1, Eif4h, Kl, Prss55, Trim41, Adrm1, Sanbr, Fzd1, Mcph1, Mycbpap, Ccdc63, Meiob, Cfap206, Ogdhl, Mmel1, CK137956, Cfap61, Drc7, Atp2b4, Cpe, Siah1a, Gpx4, Topaz1, Capza3,
Cep63, Aqp2, Ap3b1, Xpo4, Ppp2r1b, Zfp541, Slc25a42, Dcaf17, Sypl1, Elapor1, Ddx25, Jam3, Nicol1, Mei1, Sh3pxd2b, Src, Kmt2c, Pde3a, Tbpl2, Bax, Mmp14, Ccdc180, Atp6ap2, Map3k4, Idh3b,
Dmrtc2, Samd4, Cds1, Fancb, Lhx8, Cby3, Lmna, Scmh1, Fkbp4, Usp14, Osbp2, Fam209, Camk2g, Gorasp2, Poc1a, Sgpl1, Prop1, Ehd1, Spocd1, Spag16, Egr1, Reln, Cfap119, Gja4, Boll,
Irs2, Sun1, Hddc3, Sgms1, Trim37, Catsper2, Emx1, Rnf17, Mab21l1, Mettl5, Gtf2a1, Cep290, Chsy3, Ift70a1, Camk4, Actl7a, Slc25a31, Uchl1, Cdc25b, Lpin1, Cep250, Dicer1, Prkra, Ooep, Acox1,
Plcb2, Bbs4, Rad21l, Cdo1, Rarg, Tshr, Trim36, Bcorl1, Tlr6, Hsd17b14, Npr2, Tial1, Wnt7a, Rabl2, Smap2, Adam3, Zfp628, Scube1, Fga
